Organism: Danio rerio
Source: Gene Ontology annotations
Aspect: biological process
Evidence codes: IBA biological aspect of ancestor; ISS sequence or structural similarity

Genes annotated directly (2):
- mief1 (mitochondrial elongation factor 1): involved in, ISS
- zgc:162193 (zgc:162193): involved in, IBA

GO term: positive regulation of protein targeting to membrane
Any process that increases the frequency, rate or extent of the process of directing proteins towards a membrane, usually using signals contained within the protein.
Identifier: GO:0090314
Parent terms: is a positive regulation of cellular process; is a regulation of protein targeting to membrane; is a positive regulation of establishment of protein localization
Regulates: positively regulates protein targeting to membrane
